Chlamydia Infections
Homo sapiens, miEAA, MNDR precursor

microRNAs (141):
- hsa-let-7a-1
- hsa-mir-1302-7
- hsa-mir-378d-2
- hsa-let-7a-3
- hsa-mir-513a-2
- hsa-mir-3130-1
- hsa-let-7f-2
- hsa-mir-9-3
- hsa-mir-515-1
- hsa-mir-218-2
- hsa-let-7f-1
- hsa-mir-941-1
- hsa-mir-516b-1
- hsa-mir-451a
- hsa-mir-19b-2
- hsa-mir-513a-1
- hsa-mir-516a-2
- hsa-mir-519a-1
- hsa-mir-124-3
- hsa-mir-548a-2
- hsa-mir-181a-2
- hsa-mir-515-2
- hsa-mir-26a-2
- hsa-mir-194-1
- hsa-mir-1302-5
- hsa-mir-1184-1
- hsa-mir-320b-1
- hsa-mir-941-3
- hsa-mir-124-2
- hsa-mir-1285-1
- hsa-mir-103a-2
- hsa-mir-181b-2
- hsa-mir-550a-2
- hsa-mir-153-2
- hsa-mir-378d-1
- hsa-mir-514a-3
- hsa-mir-514a-2
- hsa-mir-129-1
- hsa-mir-3179-3
- hsa-mir-548a-1
- hsa-mir-371a
- hsa-mir-101-1
- hsa-mir-320b-2
- hsa-mir-30c-1
- hsa-mir-486-1
- hsa-mir-128-2
- hsa-mir-133a-1
- hsa-mir-1233-1
- hsa-mir-124-1
- hsa-mir-16-2
- hsa-mir-101-2
- hsa-mir-138-1
- hsa-mir-1302-6
- hsa-mir-199a-2
- hsa-mir-550b-1
- hsa-mir-30c-2
- hsa-mir-550a-3
- hsa-mir-3130-2
- hsa-mir-9-1
- hsa-mir-16-1
- hsa-mir-135a-2
- hsa-mir-103b-2
- hsa-mir-3179-1
- hsa-mir-29b-2
- hsa-mir-376a-2
- hsa-mir-194-2
- hsa-mir-153-1
- hsa-mir-320c-2
- hsa-mir-29b-1
- hsa-mir-329-2
- hsa-mir-196a-1
- hsa-mir-1302-4
- hsa-mir-3179-2
- hsa-mir-199a-1
- hsa-mir-521-1
- hsa-mir-1302-3
- hsa-mir-19b-1
- hsa-mir-450a-1
- hsa-mir-1302-2
- hsa-mir-92a-2
- hsa-mir-512-1
- hsa-mir-7-3
- hsa-mir-550b-2
- hsa-mir-133a-2
- hsa-mir-518a-1
- hsa-mir-26a-1
- hsa-mir-135a-1
- hsa-mir-1302-1
- hsa-mir-125b-2
- hsa-mir-664a
- hsa-mir-7-1
- hsa-mir-105-2
- hsa-mir-516b-2
- hsa-mir-181a-1
- hsa-mir-103b-1
- hsa-mir-521-2
- hsa-mir-218-1
- hsa-mir-138-2
- hsa-mir-196a-2
- hsa-mir-24-2
- hsa-mir-548a-3
- hsa-mir-526a-1
- hsa-mir-518a-2
- hsa-mir-1233-2
- hsa-mir-509-2
- hsa-let-7a-2
- hsa-mir-128-1
- hsa-mir-512-2
- hsa-mir-1285-2
- hsa-mir-9-2
- hsa-mir-1-1
- hsa-mir-663a
- hsa-mir-105-1
- hsa-mir-550a-1
- hsa-mir-1972-1
- hsa-mir-151a
- hsa-mir-516a-1
- hsa-mir-7-2
- hsa-mir-548d-2
- hsa-mir-509-3
- hsa-mir-92a-1
- hsa-mir-514a-1
- hsa-mir-125b-1
- hsa-mir-320c-1
- hsa-mir-103a-1
- hsa-mir-1-2
- hsa-mir-203a
- hsa-mir-320d-1
- hsa-mir-941-4
- hsa-mir-320d-2
- hsa-mir-181b-1
- hsa-mir-450a-2
- hsa-mir-509-1
- hsa-mir-548d-1
- hsa-mir-526a-2
- hsa-mir-24-1
- hsa-mir-519a-2
- hsa-mir-376a-1
- hsa-mir-1302-8
- hsa-mir-129-2
- hsa-mir-329-1
